Organism: Arabidopsis thaliana
Source: Gene Ontology annotations
Aspect: biological process
Evidence codes: IGI genetic interaction; IMP mutant phenotype

Genes annotated directly (6):
- AT5G57130 (Clp amino terminal domain-containing protein): acts upstream of or within, IGI with AT4G29920 PMID:28267232
- RBOH F (respiratory burst oxidase protein F): acts upstream of or within, IMP PMID:22422940
- WOL (CHASE domain containing histidine kinase protein): acts upstream of or within, IMP PMID:22422940
- AT4G29920 (Double Clp-N motif-containing P-loop nucleoside triphosphate hydrolases superfamily protein): acts upstream of or within, IGI with AT5G57130 PMID:28267232
- RBOHD (respiratory burst oxidase homologue D): acts upstream of or within, IMP PMID:22422940
- MCA1 (PLAC8 family protein): acts upstream of or within, IMP PMID:22422940

Further genes annotated to more specific terms (28):
ABF2 AT1G27570 AT1G27595 AT1G47845 AT3G19940 AT4G00238 AT4G00250 AT4G26410 AT5G25560 ATHXK4 bHLH104 bHLH34 bZIP1 BZIP9 BZO2H3 ERDL6 GNC HKL1 HKL3 HXK1 HXK2 HXK3 NAC060 RPT5B SBE2.1
SBE2.2 VAB1 VIK

GO term: carbohydrate homeostasis
A homeostatic process involved in the maintenance of an internal steady state of a carbohydrate within an organism or cell.
Identifier: GO:0033500
Parent terms: is a chemical homeostasis
Child terms with annotated genes: glucose homeostasis (28)
